# Golgi lumen

Organism: Mus musculus
Source: Gene Ontology annotations
Aspect: cellular component
Evidence codes: IDA direct assay; IEA electronic annotation; ISO sequence orthology; ISS sequence or structural similarity; TAS traceable author statement

The volume enclosed by the membranes of any cisterna or subcompartment of the Golgi apparatus, including the cis- and trans-Golgi networks.

Genes annotated directly (9):
- Hs3st1 (heparan sulfate (glucosamine) 3-O-sulfotransferase 1): located in, IEA
- Furin (furin, paired basic amino acid cleaving enzyme): is active in, IDA (part of trans-Golgi network) PMID:7499343
- Sdf4 (stromal cell derived factor 4): located in, IDA PMID:8609160; IEA
- Tpst1 (protein-tyrosine sulfotransferase 1): is active in, IDA (part of trans-Golgi network) PMID:3121635; ISO (part of trans-Golgi network) PMID:16859706 | located in, IEA
- Vtn (vitronectin): located in, ISO; IEA
- Rab33b (RAB33B, member RAS oncogene family): located in, IDA PMID:18448665; IEA; ISO
- Galnt2 (polypeptide N-acetylgalactosaminyltransferase 2): located in, TAS PMID:9153242
- Tpst2 (protein-tyrosine sulfotransferase 2): is active in, IDA PMID:20011239; IDA (part of trans-Golgi network) PMID:3121635 | located in, IEA
- Uxs1 (UDP-glucuronate decarboxylase 1): is active in, ISO PMID:11877387

Genes annotated directly: located in, TAS (8):
Sdc1, Sdc4, Sdc3, Il12b, Agrn, Sdc2, Sod3, Il12a

Genes annotated directly: located in, TAS; IEA (7):
Gpc1, Gpc2, Gpc3, Gpc4, Gpc5, Gpc6, Hspg2

Genes annotated directly: located in, ISS; IEA; ISO (6):
Abcc5, Agrp, Ero1a, Lrpap1, Resp18, Zg16

Identifier: GO:0005796
Synonyms: Golgi apparatus lumen
Parent terms: is a intracellular organelle lumen; part of Golgi apparatus
